Gene set: ST7
Species: Homo sapiens
Database: Harmonizome dataset InterPro Predicted Protein Domain Annotations
Description: suppression of tumorigenicity 7. The gene for this product maps to a region on chromosome 7 identified as an autism-susceptibility locus. Mutation screening of the entire coding region in autistic individuals failed to identify phenotype-specific variants, suggesting that coding mutations for this gene are unlikely to be involved in the etiology of autism. The function of this gene product has not been determined. Transcript variants encoding different isoforms of this protein have been described. [provided by RefSeq, Jul 2008] (NCBI Entrez Gene Database, 7982)
Link: https://www.ebi.ac.uk/interpro/entry/IPR007311
Set type: protein domain
Association: protein-protein domain associations by sequence similarity to domain signatures
Measurement: association by computational motif search

Genes (2):
ST7, ST7L
